Organism: Homo sapiens
Source: ChEA3 tissue library, upper GI
Content: genes co-expressed with the factor in samples of this tissue

Co-expressed genes (300):
RP11-545J16.1, CRB3P1, TRIM42, RP11-32B5.2, DEFB122, AF165138.7, OR6C71P, C2CD4D, PCDHGB2, OR5P3, NPM1P41, MUC7, AC109829.1, PNLDC1, BLZF2P, CILP2, MROH2B, SSX3, OR8B6P, NUCKS1P1, ISCA1P1, EEF1A1P25, HOXC5, SATB1, CCDC112,
PRSS16, RPL21P6, LCT, GPR22, CTNND2, SLC10A4, TAC1, FLT3, CLEC4D, RHOXF2B, PAK3, RP11-407P18.1, ARG2, GADD45G, CYB5D1, PCDH8, VSTM2A, FAM184A, CHRNB3, CLEC18B, FAM181A, PARD6A, HOXD3, RAPGEF6, DNAAF19,
GRM8, NECTIN3, PNMA1, SLC18A3, RP11-51L5.5, TEKT1, DCX, CLGN, STK32A, DNAH11, NRBP2, CALM1, PLAAT2, LSAMP, RP11-364B14.3, RP6-159A1.2, BTG1, ANKRD26P3, ADRA2A, TTC5, RPL35P5, AC016582.2, CATSPERQ, RP11-766F14.2, PPP1R3G,
GAPDHP64, CPNE6, ACTL6B, ATL1, DSCAM, ZNF221, KCNA3, IRX2-DT, FAM187A, UQCC6, PRTG, CCDC89, ARHGEF33, SLC36A4, GET1, CHURC1, RP11-366L18.1, CCDC170, ZSWIM5, RP11-163O19.16, LRCH3, SLC12A6, WEE1, HMGB1P1, FRAT2,
RP6-218J18.2, TERF1P5, FBP1, CHRNA7, SNRPGP15, MAP7, STMN4, CRACD, MPHOSPH8, POLR3H, MPO, ADCYAP1, ROPN1L, C8A, SPEF1, EFHC2, CCDC144NL, SMIM18, ACP6, UNC79, GREB1L, BRD7P2, USP9YP21, CACYBP, ZMYND12,
RP11-133K1.1, CTBS, RASGRP2, FAM110A, SVOP, VPS29, CDK5R1, HMGN1P18, MUC12, PRDM9, LYSMD3, PLPP7, SUMO2P16, CLDN23, PIP5K1P1, HNRNPA1P72, KCNQ5, CXorf65, OR5BE1P, RP11-509M23.1, RP1-206D15.5, SNAPC5, RPS7P13, GAD1, XKR4,
GABARAP, PCDHA12, ENSAP2, TMEM35A, IAPP, CADM1, RHPN1, UBE3AP2, NUDT1, NAP1L2, DNAH2, ATAT1, SCG5, CD200, FIG4, RASA4CP, RILP, MON1A, TCEAL7, NCAPGP1, ASCL1, GDF11, FLRT1, MYT1, WDCP,
BRSK1, PRH1-PRR4, RP11-1074O12.1, LRFN2, ZNF569, TMSB10, RP3-466I7.1, MSH3, TTC9B, CDIPTOSP, HEXD, PHLDA3, GRK7, MPP3, AUTS2, CFAP90, NTAQ1, CCDC157, NKAIN1, ZNF596, RP4-566D2.1, UCHL1, SARAF, RGS17, SERTAD4,
CIMAP1B, BCO2, CYP3A51P, SERTAD2, TM2D2, FUCA1, AC156455.2, USP32P2, TUSC3, WDR38, MTHFD2L, ERICH5, MLC1, DOC2B, CNTNAP4, ZNF233, RIMS3, SBDSP1, TMEM232, RP11-44N17.2, AC009060.1, RTN1, RP11-74E24.2, BLOC1S1, LGALS14,
SCRG1, RTN3, PACRGL, COL22A1, SYT1, MTCO1P53, TRMT10A, PAAF1, PTBP2, FLOT1, TSPAN2, RP11-401E5.2, BTBD8, OLFML1, ZFP2, RP11-680E19.1, SPAG9, INSL4, QDPR, CLVS2, CCDC85B, CREB5, GPKOW, ATP11A, RP11-567O18.1,
UXT, PPA1, ZNF833P, NEUROD4, ASXL3, TXK, AACSP1, PRR15, EID1, DYNC1LI2, HPS5, EEF1B2P7, CTSS, FBXO4, RNF212, RNF182, RP11-129B9.1, RP11-113C12.4, GPR17, RPL23AP19, RP1-22N22.1, VSTM2L, AKIRIN1, KCNH8, RP11-294O2.1,
PHOX2B, SUGP1, OCLN, RAB30, PNMA2, ZNF704, PCDHA1, BUB3, TLCD1, CCDC33, ANKRD20A1, MAPK10, SPAG17, SLU7, ABITRAM, GNG3, CEP19, LRSAM1, LPAL2, SGCZ, TEX26, DNAJC28, NKIRAS1, DIRAS2, CES1

Transcription factor: RHOXF2 (Rhox homeobox family member 2)
